# positive regulation of histone deacetylation (GO:0031065)

Organism: Mus musculus
Source: miEAA, GO Annotations indirect mature

microRNAs (56):
- mmu-miR-10a-5p
- mmu-miR-10b-5p
- mmu-miR-1187
- mmu-miR-1195
- mmu-miR-1198-5p
- mmu-miR-1199-5p
- mmu-miR-124-3p
- mmu-miR-125b-5p
- mmu-miR-130b-3p
- mmu-miR-138-5p
- mmu-miR-139-5p
- mmu-miR-146b-5p
- mmu-miR-181a-5p
- mmu-miR-181b-5p
- mmu-miR-1839-5p
- mmu-miR-1934-5p
- mmu-miR-195a-5p
- mmu-miR-199a-5p
- mmu-miR-200a-3p
- mmu-miR-204-5p
- mmu-miR-217-5p
- mmu-miR-22-3p
- mmu-miR-24-3p
- mmu-miR-297a-5p
- mmu-miR-297b-5p
- mmu-miR-297c-5p
- mmu-miR-298-5p
- mmu-miR-29b-2-5p
- mmu-miR-29b-3p
- mmu-miR-301b-3p
- mmu-miR-3082-5p
- mmu-miR-3089-5p
- mmu-miR-324-3p
- mmu-miR-329-3p
- mmu-miR-339-5p
- mmu-miR-3473c
- mmu-miR-34a-5p
- mmu-miR-362-3p
- mmu-miR-466a-5p
- mmu-miR-466d-5p
- mmu-miR-466e-5p
- mmu-miR-466i-3p
- mmu-miR-466i-5p
- mmu-miR-466k
- mmu-miR-466l-5p
- mmu-miR-466p-5p
- mmu-miR-511-3p
- mmu-miR-5135
- mmu-miR-665-3p
- mmu-miR-669d-5p
- mmu-miR-709
- mmu-miR-759
- mmu-miR-7b-5p
- mmu-miR-804
- mmu-miR-9-5p
- mmu-miR-99a-5p
